Organism: Mus musculus
Source: MSigDB 2026.2.Mm, GO molecular function

Members (20):
Atrx Brd3 Cbx1 Cbx2 Cbx3 Cbx5 Cbx7 Cdyl Cdyl2 Dppa3 Fgf2 Hdgfl2 Hltf Mphosph8 Phf13 Setdb1 Suv39h2 Suz12 Tnrc18 Uhrf1

Set: GOMF_HISTONE_H3K9ME2_3_READER_ACTIVITY
histone H3K9me2/3 reader activity
Exact source: GO:0062072
